GO term: embryonic skeletal system morphogenesis
Species: Bos taurus
Database: Gene Ontology annotations
Description: The process in which the anatomical structures of the skeleton are generated and organized during the embryonic phase.
Identifier: GO:0048704
Synonyms: embryonic skeletal morphogenesis
Parent terms: is a embryonic organ morphogenesis; is a skeletal system morphogenesis; part of embryonic skeletal system development
Child terms with annotated genes: embryonic cranial skeleton morphogenesis (8); embryonic skeletal joint morphogenesis (5)
Aspect: biological process
Evidence codes: IBA biological aspect of ancestor; IEA electronic annotation; ISS sequence or structural similarity

Genes annotated directly (4):
- DSCAML1 (DS cell adhesion molecule like 1): involved in, IEA
- DYNC2I1 (dynein 2 intermediate chain 1): involved in, IEA
- MEGF8 (multiple EGF like domains 8): involved in, IEA
- OSR2 (odd-skipped related transciption factor 2): involved in, ISS

Genes annotated directly: involved in, IBA (5):
- HOXC9 (homeobox C9)
- HOXD9 (homeobox D9)
- HOXA3 (homeobox A3)
- HOXB4 (homeobox B4)
- HOXD3 (homeobox D3)

Further genes annotated to more specific terms (13):
COL2A1, EIF4A3, HOXA1, HOXA11, HOXC11, HOXD11, IRX5, MTHFD1L, NIPBL, OSR1, PDGFRA, TFAP2A, TWIST1
